regulation of cellular protein localization
Mus musculus, miEAA, miRPathDB GO Biological process mature

microRNAs (4):
mmu-miR-1a-3p, mmu-miR-503-5p, mmu-miR-206-3p, mmu-miR-222-3p
